PMC10243819-jciinsight-8-165024-s082.xlsx-signature To Be Reversed-Down Genes
Homo sapiens, Enrichr library Rummagene signatures

Study: PMC10243819
Set type: gene sets mined from supplementary tables of open-access papers
Resource: https://rummagene.com/

Labelled down (93):
- ACAN (aggrecan)
- AHRR (aryl hydrocarbon receptor repressor)
- ALPL (alkaline phosphatase, biomineralization associated)
- ASIC3 (acid sensing ion channel subunit 3)
- ATOH8 (atonal bHLH transcription factor 8)
- ATP12A (ATPase H+/K+ transporting non-gastric alpha2 subunit)
- AUTS2 (activator of transcription and developmental regulator AUTS2)
- BMP4 (bone morphogenetic protein 4)
- BMP5 (bone morphogenetic protein 5)
- CDO1 (cysteine dioxygenase type 1)
- CDSN (corneodesmosin)
- CEBPA (CCAAT enhancer binding protein alpha)
- CHRDL1 (chordin like 1)
- CILP (cartilage intermediate layer protein)
- CLEC11A (C-type lectin domain containing 11A)
- CNMD (chondromodulin)
- COL14A1 (collagen type XIV alpha 1 chain)
- COL27A1 (collagen type XXVII alpha 1 chain)
- COL8A2 (collagen type VIII alpha 2 chain)
- COL9A2 (collagen type IX alpha 2 chain)
- COMP (cartilage oligomeric matrix protein)
- CTTNBP2 (cortactin binding protein 2)
- DLK1 (delta like non-canonical Notch ligand 1)
- EFS (embryonal Fyn-associated substrate)
- EGFL6 (EGF like domain multiple 6)
- ELFN1 (extracellular leucine rich repeat and fibronectin type III domain containing 1)
- ELN (elastin)
- FBLN7 (fibulin 7)
- FGFR3 (fibroblast growth factor receptor 3)
- FXYD1 (FXYD domain containing ion transport regulator 1)
- FXYD6 (FXYD domain containing ion transport regulator 6)
- FXYD6P3 (FXYD domain containing ion transport regulator 6 pseudogene 3)
- FZD1 (frizzled class receptor 1)
- GALNT13 (polypeptide N-acetylgalactosaminyltransferase 13)
- GALNT9 (polypeptide N-acetylgalactosaminyltransferase 9)
- GDF10 (growth differentiation factor 10)
- GPR88 (G protein-coupled receptor 88)
- HAS2 (hyaluronan synthase 2)
- HTR7 (5-hydroxytryptamine receptor 7)
- ID1 (inhibitor of DNA binding 1)
- ID3 (inhibitor of DNA binding 3)
- ID4 (inhibitor of DNA binding 4)
- IGF2 (insulin like growth factor 2)
- IGFBP2 (insulin like growth factor binding protein 2)
- IGFBP4 (insulin like growth factor binding protein 4)
- ITGA1 (integrin subunit alpha 1)
- ITM2A (integral membrane protein 2A)
- KCNE4 (potassium voltage-gated channel subfamily E regulatory subunit 4)
- KCTD12 (potassium channel tetramerization domain containing 12)
- LGR4 (leucine rich repeat containing G protein-coupled receptor 4)
- MATN2 (matrilin 2)
- MATN4 (matrilin 4)
- MEGF6 (multiple EGF like domains 6)
- MEST (mesoderm specific transcript)
- NELL2 (neural EGFL like 2)
- NKD1 (NKD inhibitor of Wnt signaling pathway 1)
- NOG (noggin)
- NTRK3 (neurotrophic receptor tyrosine kinase 3)
- PALMD (palmdelphin)
- PAPPA2 (pappalysin 2)
- PCOLCE2 (procollagen C-endopeptidase enhancer 2)
- PCP4L1 (Purkinje cell protein 4 like 1)
- PELI2 (pellino E3 ubiquitin protein ligase family member 2)
- PLXNC1 (plexin C1)
- PPARG (peroxisome proliferator activated receptor gamma)
- PPP2R2B (protein phosphatase 2 regulatory subunit Bbeta)
- PTH1R (parathyroid hormone 1 receptor)
- SCG2 (secretogranin II)
- SCN7A (sodium voltage-gated channel alpha subunit 7)
- SCUBE2 (signal peptide, CUB domain and EGF like domain containing 2)
- SHANK1 (SH3 and multiple ankyrin repeat domains 1)
- SHROOM3 (shroom family member 3)
- SLC1A3 (solute carrier family 1 member 3)
- SLC6A2 (solute carrier family 6 member 2)
- SMAD6 (SMAD family member 6)
- SMAD9 (SMAD family member 9)
- SMOC1 (SPARC related modular calcium binding 1)
- SNAI2 (snail family transcriptional repressor 2)
- SNCAIP (synuclein alpha interacting protein)
- SOX9 (SRY-box transcription factor 9)
- SP7 (Sp7 transcription factor)
- SPARCL1 (SPARC like 1)
- ST6GALNAC2 (ST6 N-acetylgalactosaminide alpha-2,6-sialyltransferase 2)
- ST8SIA2 (ST8 alpha-N-acetyl-neuraminide alpha-2,8-sialyltransferase 2)
- SUSD2 (sushi domain containing 2)
- TENM4 (teneurin transmembrane protein 4)
- TEX15 (testis expressed 15, meiosis and synapsis associated)
- TMEM26 (transmembrane protein 26)
- TRABD2B (TraB domain containing 2B)
- VIT (vitrin)
- WDR86 (WD repeat domain 86)
- WIF1 (Wnt inhibitory factor 1)
- ZNF423 (zinc finger protein 423)
